Organism: Rattus norvegicus
Source: PathWhiz, Enrichment Map gene sets
Note: members projected from human orthologs

Genes (25):
- Alox15 (arachidonate 15-lipoxygenase)
- Ptgds (prostaglandin D2 synthase)
- Prxl2b (peroxiredoxin like 2B)
- Cyp4f18 (cytochrome P450, family 4, subfamily f, polypeptide 18)
- Cyp4f17 (cytochrome P450, family 4, subfamily f, polypeptide 17)
- Akr1c3 (aldo-keto reductase family 1, member C3)
- Alox5 (arachidonate 5-lipoxygenase)
- Ptgs2 (prostaglandin-endoperoxide synthase 2)
- Cyp2j4 (cytochrome P450, family 2, subfamily j, polypeptide 4)
- Cyp2u1 (cytochrome P450, family 2, subfamily u, polypeptide 1)
- Lta4h (leukotriene A4 hydrolase)
- Alox12 (arachidonate 12-lipoxygenase, 12S type)
- Cyp2e1 (cytochrome P450, family 2, subfamily e, polypeptide 1)
- Cyp2b2 (cytochrome P450, family 2, subfamily b, polypeptide 2)
- Ephx2 (epoxide hydrolase 2)
- Gpx1 (glutathione peroxidase 1)
- Cyp4f4 (cytochrome P450, family 4, subfamily f, polypeptide 4)
- Ptgis (prostaglandin I2 synthase)
- Ptgs1 (prostaglandin-endoperoxide synthase 1)
- Alox15b (arachidonate 15-lipoxygenase, type B)
- Ltc4s (leukotriene C4 synthase)
- Alox12b (arachidonate 12-lipoxygenase, 12R type)
- Tbxas1 (thromboxane A synthase 1)
- Cbr1 (carbonyl reductase 1)
- Ptges (prostaglandin E synthase)

Pathway: Nepafenac Action Pathway
Identifier: PW000679
